Organism: Homo sapiens
Source: Alliance of Genome Resources disease annotations
Evidence codes: IAGP association of genotype and phenotype; IEA electronic annotation

Associated genes (1):
- PPIB (peptidylprolyl isomerase B): implicated, IAGP | implicated via orthology, IEA based on Ppib (Mmu)

Disease: osteogenesis imperfecta type 9
An osteogenesis imperfecta that has material basis in mutation in the PPIB gene on chromosome 15q22.
Identifier: DOID:0110349
Synonyms: OI9; OI, Type IX; Osteogenesis Imperfecta, Sillence Type II-III, Without Abnormality of Type I Collagen; osteogenesis imperfecta type IX; PPIB-RELATED CONDITION
Parent terms: is a autosomal recessive disease; is a osteogenesis imperfecta
